translation factor activity, RNA binding (GO:0008135)
Mus musculus, miEAA, GO Annotations indirect mature

microRNAs (49):
mmu-let-7b-5p, mmu-miR-1192, mmu-miR-1195, mmu-miR-125b-2-3p, mmu-miR-129-5p, mmu-miR-136-5p, mmu-miR-150-5p, mmu-miR-15a-5p, mmu-miR-17-5p, mmu-miR-181a-5p, mmu-miR-185-5p, mmu-miR-190a-5p, mmu-miR-1931, mmu-miR-1964-5p, mmu-miR-19b-3p, mmu-miR-1a-3p, mmu-miR-206-3p, mmu-miR-223-3p, mmu-miR-24-3p, mmu-miR-25-3p, mmu-miR-26a-5p, mmu-miR-297a-5p, mmu-miR-301b-3p, mmu-miR-3089-5p, mmu-miR-3092-3p,
mmu-miR-30e-5p, mmu-miR-3106-5p, mmu-miR-32-5p, mmu-miR-324-3p, mmu-miR-340-5p, mmu-miR-3473a, mmu-miR-362-5p, mmu-miR-363-3p, mmu-miR-367-3p, mmu-miR-425-5p, mmu-miR-466l-3p, mmu-miR-495-3p, mmu-miR-5114, mmu-miR-5127, mmu-miR-532-3p, mmu-miR-541-5p, mmu-miR-546, mmu-miR-679-3p, mmu-miR-694, mmu-miR-758-3p, mmu-miR-882, mmu-miR-9-5p, mmu-miR-92a-3p, mmu-miR-92b-3p
